# succinate-CoA ligase (GDP-forming) activity

Organism: Saccharomyces cerevisiae S288C
Source: Gene Ontology annotations
Aspect: molecular function
Evidence codes: IBA biological aspect of ancestor

Catalysis of the reaction: GTP + succinate + CoA = GDP + succinyl-CoA + phosphate.

Genes annotated directly (1):
- LSC1 (succinate--CoA ligase (GDP-forming) subunit alpha): enables, IBA

Identifier: GO:0004776
Parent terms: is a succinate-CoA ligase activity
